GAS2L1 (Homo sapiens): relations recorded in MSigDB transcription factor motif sets

GAS2L1 has its expression controlled by LMO2; NFE2L2.